chr13 55453106 55507692
Mus musculus, miEAA, miRBase Cluster precursor

microRNAs (3):
mmu-mir-6944 mmu-mir-6943 mmu-mir-6945
